GO term: IgA binding
Species: Gallus gallus
Database: Gene Ontology annotations
Description: Binding to an immunoglobulin of an IgA isotype.
Identifier: GO:0019862
Parent terms: is a immunoglobulin binding
Aspect: molecular function
Evidence codes: IDA direct assay; IEA electronic annotation

Genes annotated directly (2):
- AMBP (alpha-1-microglobulin/bikunin precursor): enables, IEA
- JCHAIN (joining chain of multimeric IgA and IgM): enables, IDA PMID:17237408; IEA
